Relations of Homo sapiens MAPK7 in curated interaction databases, through Pathway Commons

MAPK7 interacts with ACSL3 (IntAct/BioGRID) [PMID 31980649]; ACTB (BioGRID) [PMID 23428871]; ACTBL2 (IntAct/BioGRID) [PMID 31980649]; ACTG1 (IntAct/BioGRID) [PMID 31980649]; ACTN4 (BioGRID) [PMID 21988832]; ALDH1B1 (IntAct/BioGRID) [PMID 31980649]; APEX1 (BioGRID) [PMID 28986522]; APP (BioGRID) [PMID 21244100, 21832049]; ASPH (IntAct/BioGRID) [PMID 31980649]; ATAD3A (IntAct/BioGRID) [PMID 31980649]; ATP1A1 (IntAct/BioGRID) [PMID 31980649]; ATP2A2 (IntAct/BioGRID) [PMID 31980649]; ATP5F1A (BioGRID) [PMID 23428871]; BAG2 (IntAct/BioGRID) [PMID 31980649]; BAG3 (BioGRID) [PMID 23824909]; CAD (IntAct/BioGRID) [PMID 31980649]; CANX (IntAct/BioGRID) [PMID 32707033]; CCDC6 (IntAct/BioGRID) [PMID 32296183]; CD9 (IntAct/BioGRID) [PMID 31980649]; CDC37 (IntAct/BioGRID) [PMID 23428871, 25036637]; CORO1C (IntAct/BioGRID) [PMID 31980649]; DNAJA1 (IntAct/BioGRID) [PMID 31980649]; DOT1L (IntAct/BioGRID) [PMID 26496610]; DPM1 (IntAct/BioGRID) [PMID 31980649]; DSC1 (IntAct/BioGRID) [PMID 23602568].
MAPK7 interacts with DSG1 (IntAct/BioGRID) [PMID 23602568]; E2F1 (BIND) [PMID 12808131]; EGLN3 (IntAct/BioGRID) [PMID 21988832]; ELK4 (HPRD) [PMID 10473620]; ENO2 (IntAct/BioGRID) [PMID 32707033]; ETS1 (BioGRID/HPRD) [PMID 11948414, 12048211]; FGF21 (IntAct/BioGRID) [PMID 21988832]; FKBP5 (BioGRID) [PMID 35271311]; FLII (IntAct/BioGRID) [PMID 32707033]; FOS (BioGRID) [PMID 17018293]; FSCN1 (BioGRID) [PMID 23428871]; FXR1 (IntAct/BioGRID) [PMID 21653829]; GANAB (BioGRID) [PMID 23428871]; GAPDH (IntAct/BioGRID) [PMID 23428871, 23602568]; GJA1 (BioGRID/HPRD) [PMID 12637502]; GLG1 (IntAct/BioGRID) [PMID 31980649]; GOLGB1 (IntAct/BioGRID) [PMID 20936779]; GPSM3 (BioGRID) [PMID 21516116]; GTF2A1 (IntAct/BioGRID) [PMID 32707033]; GYS1 (IntAct/BioGRID) [PMID 32707033]; H2BC10 (IntAct) [PMID 31980649]; H2BC12 (IntAct/BioGRID) [PMID 31980649]; H2BC12L (IntAct/BioGRID) [PMID 31980649]; H2BC13 (IntAct/BioGRID) [PMID 31980649]; H2BC14 (IntAct/BioGRID) [PMID 31980649].
MAPK7 interacts with H2BC15 (IntAct/BioGRID) [PMID 31980649]; H2BC18 (IntAct/BioGRID) [PMID 31980649]; H2BC4 (IntAct) [PMID 31980649]; H2BC5 (IntAct/BioGRID) [PMID 31980649]; H2BC6 (IntAct) [PMID 31980649]; H2BC7 (IntAct) [PMID 31980649]; H2BC8 (IntAct) [PMID 31980649]; H2BC9 (IntAct/BioGRID) [PMID 31980649]; HNF4A (BIND) [PMID 14988562]; HSD17B12 (IntAct/BioGRID) [PMID 31980649]; HSP90AA1 (BioGRID) [PMID 22939624]; HSP90AB1 (IntAct/BioGRID) [PMID 22939624, 23428871]; HSP90B1 (BioGRID) [PMID 23428871]; HSPA1A (BioGRID) [PMID 31980649]; HSPA1B (BioGRID) [PMID 31980649]; HSPA4 (BioGRID) [PMID 23428871]; HSPA5 (BioGRID) [PMID 23428871]; HSPA7 (BioGRID) [PMID 31980649]; HSPA8 (IntAct/BioGRID) [PMID 31980649]; HSPB1 (IntAct/BioGRID) [PMID 31980649]; IPO9 (IntAct/BioGRID) [PMID 31980649]; IVNS1ABP (IntAct/BioGRID) [PMID 31980649]; JUP (IntAct/BioGRID) [PMID 23602568]; KPNB1 (IntAct/BioGRID) [PMID 31980649]; LDHC (BioGRID) [PMID 23428871].
MAPK7 interacts with LIMA1 (IntAct/BioGRID) [PMID 31980649]; MACIR (IntAct/BioGRID) [PMID 21988832]; MAP2K5 (BIND/IntAct/BioGRID/HPRD) [PMID 7759517, 9790194, 10473620, 12628002, 14583600, 24975362 and 4 more]; MAP3K2 (IntAct/BioGRID) [PMID 24975362, 32707033]; MAPK1 (IntAct/BioGRID) [PMID 18060821, 18084305, 31980649]; MAX (BIND) [PMID 12808131]; MEF2A (IntAct/BioGRID/HPRD) [PMID 9753748, 26871637]; MEF2C (BIND/IntAct/BioGRID/HPRD) [PMID 9753748, 12659851, 20936779]; MEF2D (BioGRID/HPRD) [PMID 9753748]; MMS19 (IntAct/BioGRID) [PMID 31980649]; MYC (BIND/HPRD) [PMID 9461566, 12808131]; MYLK2 (BioGRID) [PMID 23428871]; MYO5A (IntAct/BioGRID) [PMID 32707033]; MYO5B (IntAct/BioGRID) [PMID 31980649]; NFE2L2 (BioGRID) [PMID 23043106]; NOM1 (IntAct/BioGRID) [PMID 32707033]; NR1I2 (IntAct/BioGRID) [PMID 21988832]; NTRK1 (BioGRID) [PMID 25921289]; OTUD4 (IntAct/BioGRID) [PMID 31980649]; PFDN1 (IntAct/BioGRID) [PMID 23602568, 31980649, 32707033]; PFDN2 (IntAct/BioGRID) [PMID 23602568, 31980649, 32707033]; PFDN4 (IntAct/BioGRID) [PMID 23602568, 31980649, 32707033]; PFDN5 (IntAct/BioGRID) [PMID 23602568, 31980649, 32707033]; PFDN6 (IntAct/BioGRID) [PMID 23602568, 31980649, 32707033]; PKM (BioGRID) [PMID 23428871].
MAPK7 interacts with PLEKHA4 (BioGRID) [PMID 31091453]; PML (IntAct/BioGRID) [PMID 20832753, 22869143]; PPP3CA (BioGRID) [PMID 23428871]; PRKACA (IntAct) [PMID 31980649]; PRKAR1A (IntAct/BioGRID) [PMID 31980649]; PRKCA (BioGRID) [PMID 26344197, 31980649]; PRKCZ (BioGRID) [PMID 11158308, 20538799]; PRPS1 (IntAct/BioGRID) [PMID 31980649]; PRPS2 (IntAct/BioGRID) [PMID 31980649]; PRPSAP1 (IntAct/BioGRID) [PMID 31980649]; PRPSAP2 (IntAct/BioGRID) [PMID 31980649]; PRRC2C (BioGRID) [PMID 35271311]; PRX (BioGRID) [PMID 36736316]; PTPRR (BioGRID/HPRD) [PMID 12042304]; PTS (IntAct/BioGRID) [PMID 31980649]; RAF1 (BioGRID/HPRD) [PMID 10531364]; RUVBL1 (IntAct/BioGRID) [PMID 31980649]; RUVBL2 (IntAct/BioGRID) [PMID 31980649]; RXRA (HPRD) [PMID 12048211]; SGK1 (BioGRID/HPRD) [PMID 11254654]; SH2D2A (IntAct/BioGRID) [PMID 21988832]; SLC25A3 (IntAct/BioGRID) [PMID 31980649]; SLC25A4 (IntAct/BioGRID) [PMID 31980649]; SLC25A5 (IntAct/BioGRID) [PMID 31980649]; SLC25A6 (IntAct/BioGRID) [PMID 31980649].
MAPK7 interacts with SLC3A2 (IntAct/BioGRID) [PMID 31980649]; SLC7A5 (IntAct/BioGRID) [PMID 31980649]; SNRPA (BioGRID) [PMID 35271311]; SPINDOC (IntAct/BioGRID) [PMID 31980649]; STK39 (IntAct/BioGRID) [PMID 31980649]; TAF1 (BIND) [PMID 12808131]; TBP (IntAct/BioGRID) [PMID 32707033]; TIMM50 (IntAct/BioGRID) [PMID 31980649]; TMEM33 (IntAct/BioGRID) [PMID 31980649]; TP53 (BioGRID) [PMID 22869143]; TRIM67 (BioGRID) [PMID 36215168]; TRMT1L (IntAct/BioGRID) [PMID 32707033]; TUBA1B (IntAct/BioGRID) [PMID 31980649]; TUBB (BioGRID) [PMID 23428871]; TUBB2A (IntAct/BioGRID) [PMID 31980649]; TUBB4A (IntAct/BioGRID) [PMID 31980649]; TUBB4B (IntAct/BioGRID) [PMID 31980649]; UBE2C (IntAct/BioGRID) [PMID 25416956, 32296183]; VBP1 (IntAct/BioGRID) [PMID 23602568, 31980649, 32707033]; XPO1 (BioGRID) [PMID 26673895]; YWHAB (IntAct/BioGRID/HPRD) [PMID 14679215]; YWHAE (BioGRID) [PMID 14679215, 23428871]; YWHAG (BioGRID) [PMID 23428871]; YWHAH (BioGRID) [PMID 23428871]; YWHAZ (BioGRID) [PMID 23428871].
MAPK7 interacts with ZBED10P (IntAct/BioGRID) [PMID 21988832]; ZKSCAN1 (IntAct/BioGRID) [PMID 32296183].